Curated Gene Ontology annotations of one organism
Evidence codes: EXP inferred from experiment; IDA direct assay; IMP mutant phenotype; ISS sequence or structural similarity; NAS non-traceable author statement

cytoplasm (cellular component, GO:0005737)
- nadB (L-aspartate oxidase): located in, ISS
- ahpC (Alkyl hydroperoxide reductase C): located in, ISS
- cooS (Carbon monoxide dehydrogenase): located in, IDA PMID:11593006

membrane (cellular component, GO:0016020)
- cooC (Carbon monoxide dehydrogenase accessory protein CooC): part of, IDA PMID:11507093

nitrogenase complex (cellular component, GO:0016610)
- nifH (Nitrogenase iron protein): part of, IMP PMID:8631723

protein-containing complex (cellular component, GO:0032991)
- cooS: part of, IDA PMID:11593006

proton-transporting ATP synthase complex (cellular component, GO:0045259)
- atpA (ATP synthase subunit alpha): part of, IDA PMID:10625626

ATP biosynthetic process (biological process, GO:0006754)
- atpA: involved in, IDA PMID:11412108; involved in, IDA PMID:10406951

DNA-templated transcription (biological process, GO:0006351)
- cooA (HTH crp-type domain-containing protein): involved in, IMP PMID:11132638

NAD+ biosynthetic process (biological process, GO:0009435)
- nadB: involved in, IMP PMID:7721706
- nadC (Probable nicotinate-nucleotide pyrophosphorylase [carboxylating]): involved in, IMP PMID:7721706

NADPH regeneration (biological process, GO:0006740)
- pntAA (NAD(P) transhydrogenase subunit alpha part 1): involved in, ISS
- pntAB (NAD(P) transhydrogenase subunit alpha part 2): involved in, NAS PMID:7844118

aerobic respiration, using carbon monoxide as electron donor (biological process, GO:0019410)
- cooF (Iron-sulfur protein): involved in, IMP PMID:1644755

anaerobic electron transport chain (biological process, GO:0019645)
- cooF: involved in, IMP PMID:17123462

nickel incorporation into metallo-sulfur cluster (biological process, GO:0018414)
- cooC: involved in, IMP PMID:9079911

protein de-ADP-ribosylation (biological process, GO:0051725)
- draG (ADP-ribosyl-[dinitrogen reductase] glycohydrolase): involved in, IMP PMID:19706507

3 iron, 4 sulfur cluster binding (molecular function, GO:0051538)
- cooS: enables, IDA PMID:11593006

4 iron, 4 sulfur cluster binding (molecular function, GO:0051539)
- cooS: enables, IDA PMID:11593006

ADP-ribosylarginine-[protein] hydrolase activity (molecular function, GO:0003875)
- draG: enables, EXP PMID:19706507

GTPase activity (molecular function, GO:0003924)
- cooC: enables, IDA PMID:11507093

L-aspartate oxidase activity (molecular function, GO:0008734)
- nadB: enables, ISS

L-malate dehydrogenase (NAD+) activity (molecular function, GO:0030060)
- mdh (Malate dehydrogenase): enables, ISS

NAD binding (molecular function, GO:0051287)
- pntAA: enables, ISS

NAD+ binding (molecular function, GO:0070403)
- pntAA: enables, ISS

NADH binding (molecular function, GO:0070404)
- pntAA: enables, ISS

NADH-dependent peroxiredoxin activity (molecular function, GO:0102039)
- ahpC: enables, ISS

electron transfer activity (molecular function, GO:0009055)
- cooF: enables, IMP PMID:17123462
- P00194 (Ferredoxin-1): enables, IDA PMID:803490

ferrous iron binding (molecular function, GO:0008198)
- cooS: enables, IDA PMID:11593006

malate dehydrogenase (decarboxylating) (NAD+) activity (molecular function, GO:0004471)
- mdh: enables, IDA PMID:3137931; enables, IDA PMID:3114237

nickel cation binding (molecular function, GO:0016151)
- cooS: enables, IDA PMID:11593006

oxidoreductase activity (molecular function, GO:0016491)
- cooS: enables, IDA PMID:7727395

poly(3-hydroxybutyrate) depolymerase activity (molecular function, GO:0050526)
- phaZ1 (Poly(3-hydroxyalkanoate) depolymerase): enables, IDA PMID:15489436

protein homodimerization activity (molecular function, GO:0042803)
- cooS: enables, IDA PMID:11593006

proton-translocating NAD(P)+ transhydrogenase activity (molecular function, GO:0008750)
- pntAA: enables, ISS

ribulose-bisphosphate carboxylase activity (molecular function, GO:0016984)
- cbbM (Ribulose bisphosphate carboxylase): enables, IDA PMID:8349547

Organism: Rhodospirillum rubrum
